microRNA set: Sft2d2
Species: Mus musculus
Database: miEAA, miRTarBase mature

microRNAs (1):
mmu-miR-124-3p
